CERT1 (Homo sapiens): relations recorded in curated interaction databases

CERT1 interacts with ACTL8 (IntAct/BioGRID) [PMID 25416956, 32296183]; APCS (IntAct) [PMID 22396542]; AQP2 (BioGRID) [PMID 28931009]; ARL6IP1 (IntAct/BioGRID) [PMID 25416956, 29892012, 31515488, 32296183]; BSND (IntAct/BioGRID) [PMID 32296183]; CALR (BioGRID) [PMID 35831314]; CBS (IntAct/BioGRID) [PMID 10688190, 19447967]; COL4A3 (HPRD) [PMID 10212244]; CSNK1G2 (IntAct/BioGRID/HPRD) [PMID 16189514, 25416956, 28514442, 32296183, 32707033, 33961781]; CSNK1G3 (IntAct/BioGRID) [PMID 32707033]; EBAG9 (BioGRID) [PMID 34079125]; ENTPD7 (IntAct/BioGRID) [PMID 28514442, 33961781]; EXOSC3 (IntAct/BioGRID) [PMID 26186194, 28514442, 33961781]; EYA1 (IntAct/BioGRID) [PMID 28514442, 33961781]; FTL (BioGRID) [PMID 22863883]; FTSJ1 (IntAct/BioGRID) [PMID 32296183]; HNRNPL (BioGRID) [PMID 28611215]; IFT20 (BioGRID) [PMID 33961781]; ITGB3BP (IntAct/BioGRID/HPRD) [PMID 16189514, 25416956, 26496610]; MARK1 (IntAct/BioGRID) [PMID 28514442, 33961781]; MARK2 (IntAct/BioGRID) [PMID 19615732, 28514442, 33961781]; MARK3 (IntAct/BioGRID) [PMID 28514442, 33961781]; MINAR1 (IntAct/BioGRID) [PMID 32296183]; MOSPD2 (IntAct) [PMID 29858488]; NAP1L5 (BioGRID) [PMID 22863883].
CERT1 interacts with NEK4 (IntAct/BioGRID) [PMID 25798074]; PACSIN2 (BioGRID) [PMID 22863883]; PARP1 (BioGRID) [PMID 35013556]; PARP2 (IntAct) [PMID 21812934]; PM20D2 (IntAct/BioGRID) [PMID 32296183]; PNMA2 (BioGRID) [PMID 22863883]; POC5 (IntAct) [PMID 30845169]; POM121 (IntAct/BioGRID/HPRD) [PMID 16189514]; POM121C (BioGRID/HPRD) [PMID 16189514]; PPP2R5C (BioGRID) [PMID 22863883]; PRKAR1A (IntAct) [PMID 20195357]; PRKN (BioGRID) [PMID 35256949]; PTPN9 (BioGRID) [PMID 33961781]; RANBP2 (BioGRID) [PMID 26344197]; RANGAP1 (BioGRID) [PMID 26344197]; REEP6 (IntAct/BioGRID) [PMID 32296183]; RPL14 (BioGRID) [PMID 35271311]; RPL38 (BioGRID) [PMID 35271311]; RTN3 (IntAct/BioGRID/HPRD) [PMID 16189514, 29892012, 31515488]; RTN4 (IntAct/BioGRID/HPRD) [PMID 16189514, 29892012, 31515488]; RUBCNL (BioGRID) [PMID 33961781]; RUFY1 (IntAct/BioGRID) [PMID 28514442, 33961781]; SF3B1 (BioGRID) [PMID 35831314]; SFN (BioGRID) [PMID 35271311]; SLC13A2 (BioGRID) [PMID 33961781].
CERT1 interacts with SMU1 (IntAct/BioGRID) [PMID 32296183]; SRSF6 (BioGRID) [PMID 35831314]; STX2 (IntAct/BioGRID) [PMID 32296183]; STXBP3 (BioGRID) [PMID 33961781]; TAF15 (BioGRID) [PMID 35271311]; TGM2 (BioGRID) [PMID 21988832]; TRAF7 (IntAct/BioGRID) [PMID 28514442, 33961781]; TRIM67 (BioGRID) [PMID 36215168].